Organism: Homo sapiens
Source: Harmonizome dataset Klijn et al., Nat. Biotechnol., 2015 Cell Line Gene Expression Profiles
Set type: cell line
Association: gene-cell line associations by differential expression of gene across cell lines
Measurement: gene expression by RNA-seq

High expression (710):
BTD, MIR4743, CTIF, LOC652276, TMEM43, SPRN, SNAPC2, MIR22, EXOC2, DPP9-AS1, CERCAM, BTBD19, THBS3, JOSD2, RILPL1, OXTR, TNXB, RASAL2, ATP8B1, VPS53, DPP9, SGTB, UBXN6, LOC100507346, LOX,
AKT1S1, ANXA2P2, LRP1, NEK7, AP2A1, LOC100505549, CDKN1A, MYH3, TLCD2, EPG5, COX7A1, PLEKHA8P1, MIR22HG, MIER2, BAX, JMJD1C-AS1, FBXL19-AS1, RGMB-AS1, ZNF668, MYLK2, ADAMTSL5, PHTF2, PTCH1, GPR176, CAMTA2,
MBNL1-AS1, KIRREL3, TOR1B, LOC100130856, LTBP2, FZD2, PRDX6, RABGEF1, SPATS2, GTF2IRD1P1, STX4, DYNLT4, NR1H2, SCN1B, ANKRD28, HIC1, UBTD1, TLCD3A, ABI3BP, CKAP4, EID3, GPC1, RGMB, GRAMD2B, DYRK4,
PPME1, MATN2, CLIP1, RPS27L, HTR2B, METTL22, NTN4, ARHGEF10, HSPA5, DNASE1L2, EHD2, PDLIM2, PTPN14, WASHC2A, GPR135, FICD, RASAL2-AS1, LIMS2, RNH1, MYO1C, WDR37, LOC124685, IKBIP, NUAK1, TNS1,
NPAS1, MIR4754, LACTB, FKBP10, WASHC2C, SBF2-AS1, CLN8, NUMBL, NEK10, CDK7, RABAC1, DLK2, MFAP4, LZTS2, MXRA8, HACL1, GAS6, ANO6, ERBIN, KCTD10, CLIP3, TNFSF9, SIX5, CIRBP-AS1, UBC,
NAAA, AHNAK2, GPR75, IGDCC4, SPIN2B, LRRN4CL, GPX8, C8orf58, NDEL1, FRMD6, ITSN1, LIMA1, RNF41, METTL8, CRIM1, BOK, TP53I3, THSD1, PAPSS2, RNY5, HSD3B7, TLE4, DECR2, PEAK1, MRC2,
HDLBP, PNMA2, GLI1, SAMD4A, COL1A1, AJM1, EFEMP2, STK40, APPL2, MAP1A, RAB3GAP1, FADS3, TMEM214, LMNA, RAB3B, MIR4746, PGBD3, MEIS3, RAB11FIP5, SSPOP, PALS1, ACHE, TVP23C, HERC4, CREB3L1,
MBNL1, SLC39A13, ARHGEF28, CERS5, RNF11, SCO1, UACA, MRNIP, MEST, SHC1, DUSP14, GJC2, WNT5B, SPON2, CYBRD1, NUDT18, HACD1, GPSM1, RAD18, GOLGA3, PIP5K1C, APH1B, FSCN2, ALKBH7, SNORC,
INAFM1, BBS10, GJC1, GRIN3B, RABGAP1, ERCC6, TIAM2, VPS37A, C1orf122, PSPN, RFLNB, LAMA2, RTN4, PRELID3A, DNAJB4, TARBP2, FNBP1, PDE5A, FSTL3, CITED2, TMEM250, EME2, TCP11L1, KCNH3, CALHM2,
CHRNE, TUT7, NEXN-AS1, AGAP2-AS1, GALNT10, LOC646626, SLC4A7, NACC2, COPZ2, OVCA2, XPC, ERMAP, VN1R1, NPR3, NFIC, STON1-GTF2A1L, DMPK, ZNF579, CILP2, SNORD58B, B4GALT4, PODXL, HTR7P1, DNAAF8, CDRT4,
AHNAK, AKIP1, P3H1, LINC02878, TVP23C-CDRT4, REXO2, VASN, APBA3, GFPT2, COL5A2, LRRFIP2, RUFY2, DOK1, TMEM237, STON1, CAVIN1, EHD1, BCL10, TAX1BP1, PAWR, DORIP1, P3H3, SH2D5, ZNF565, ADPRM,
SWI5, KPNA6, THBS2, PLSCR3, STAM, MYOF, SYT15, RUSC2, LETM2, RUFY1, RAB8B, TMED9, NOTCH3, POFUT4, LMO7, KIF28P, PCDHGA12, GIT2, COLQ, LRRC73, SSC5D, MINK1, LRRC8D, INHBE, PLIN3,
L3HYPDH, DOCK5, ATP2B1, PKD1, KAZALD1, TGFB1I1, ANXA2, LOC100133286, QSOX1, WNK4, CAV1, SMG6, PLA2G4C, DDR2, LOC100132272, EVA1B, RRP12, WTIP, SRGAP1, DYSF, LINC00294, TAOK2, MACF1, RRAS, MIR3682,
EMP3, LOXL2, GMPPA, PAPPA, PCYT1A, ZBTB4, TSSK6, C1orf52, CCN2, CSPG4, NCS1, RRAS2, BAHCC1, LARP6, ZBTB7A, POTEI, SHBG, ARHGAP35, TCEAL3, RHOBTB1, FBN1, CDC42EP2, TRAPPC3, POTEJ, SPIN2A,
BBC3, PWP1, GPRASP1, RTL8C, MAN2A1, RETREG2, MTLN, CTXN1, TMEM263, HPS5, LOC100507156, NEXN, POLK, GGN, NRBP1, BPGM, SOCS6, SNX21, KLF2, NRBF2, PTPRM, MIR671, ANKRD42, SLC51A, GTF2H1,
SAP30L-AS1, B4GALT7, MOSPD2, OPN1SW, SEC13, SLC30A6, TBC1D13, MIR4435-2HG, ZNF641, ISOC2, PHLDA3, PTCH2, ENTREP3, BEND3P3, CALD1, EIF3J-DT, CACNB4, ZDHHC16, MVP, ANKRD52, AP2S1, C11orf24, HIF1AN, AFAP1, ZNF425,
ZDHHC14, MIR23AHG, SERPINH1, CCDC9, DDA1, MAGED1, FBXO22-AS1, FBXO22, MBOAT7, MAP3K20-AS1, SNX17, TFE3, ZNF578, USP5, C2CD3, XPO6, ALDH3B1, SERPINE1, PRSS12, KCNJ14, P4HA1, DST, LOC90784, PPP1R12A, PHF23, LOC407835,
RND3, ATG101, FAHD1, FOXD2, SYNC, IGIP, ORAI3, DNMBP-AS1, NXN, ARHGEF4, TSLIG3A, FLNC, SIK1, SMYD3, KCND1, CFL2, CDC26, TULP3, FKBP9, TNS3, GOLT1B, MAFG-AS1, ZHX3, ATF6, TSC22D1-AS1,
TAGLN, TSPYL2, CRIP2, GOLGA4, METTL6, DCTN1, PCDHGA11, NAV3, RPL13AP20, ZNF584, SQSTM1, BSDC1, YIF1A, PLEKHA2, GLS, TOR1A, TMEM256-PLSCR3, EVI5L, CCDC80, B9D2, CBR1, TPGS1, SIL1, FJX1, DUSP1,
ZBTB47, MUC12, VASP, CCSER2, MOGS, DDAH1, MYL9, CRABP2, KIF17, SLC35C1, KCTD5, TMEM106A, TBC1D20, B4GALT2, SCN8A, BTBD10, YIPF5, LOC653160, TXLNA, SLC35A2, USP40, CMYA5, NXPH4, NAA38, CD44,
TSSC4, RHOC, GPER1, DERL2, BTBD2, NFIX, PRSS23, ROPN1L, DIP2C, NAT14, ZNF500, FLCN, FRMD6-AS1, ALS2, PCDHGA9, PYCARD-AS1, SYDE1, DSTYK, IQCN, LMF1, MIR3656, ROR1, NCDN, PCDHGA6, ARMH4,
MYLK-AS1, C6orf52, UCP3, HRH1, REEP2, POFUT2, ARMC9, MAP1B, CYTH3, CLIP2, CLIP4, PCDHGB3, LAG3, PCDHGA5, GADD45B, CA5B, C1orf216, FBXL12, PCDHGA8, PCDHGB2, TBC1D24, UAP1, PCDHGC5, PCDHGC4, PCDHGA1,
FHIP2B, STX5, LOC100131655, DPH1, SNORD16, MAP3K20, PCDHGA3, TMEM39A, REEP3, PCDHGA10, SH3BP4, DNAPTP3, PCDHGB6, RIC8A, SLC36A1, DNAAF10, BEND7, SOCS1, PCDHGA2, KTI12, LINC01963, SH3BP5L, PCDHGA7, ATP8B2, LSM12,
ANKRD13A, MZT2B, ERC1, SFXN3, PYCARD, C9orf163, MICOS13, PCDHGB1, IGFBP6, PCDHGA4, ZNF154, ANKRD34A, LMAN1, GARIN1A, TCEA2, TBC1D2, SEL1L, CORO1C, DDIT3, RNF25, UFSP1, PHAX, PALM, PCDHGB7, CCPG1,
CASKIN1, DBN1, PCDHGB4, FKRP, TREX2, COL5A1, TMEM39B, ZMIZ1, TMED1, PLCD3, CCDC85C, FGF2, ACTA2, CSNK1G1, COPE, PLXNA2, PPP1R26-AS1, ORAI2, TMUB2, GNA12, MIR4685, TRIP10, CFAP410, SERTAD3, SH3GL1,
COL16A1, AAK1, WBP1L, MICAL2, MAP2K2, FHL2, SLC23A3, TMPRSS9, LRRC42, ENDOV, MGAT2, SSH1, CASS4, ASIC3, CYB5D2, SPOP, GADD45A, ATL3, PI4K2A, LSM10, EGR2, PEA15, CCNY, CCN1, MPG,
RGS11, TRAPPC12, KIFBP, FRS2, GNB3, PLK3, PLEKHG4B, ANKLE2, YIPF2, SOCS5, PCDHGB5, CALU, PIK3C3, ZBED6, DNAJB6, SIN3B, DNAAF4-CCPG1, MRPL54, SPRED3, ALX3, SYN1, KIF1C, RNF135, PLBD2, TAF13,
TAX1BP3, CD99L2, ADPGK-AS1, LIN37, TBC1D23, NIBAN1, HSF2BP, SPARC, PKD1L1, SPSB2, KIF9-AS1, CRIP1, PBX4, NUDT6, TRAM2, CD27, TYSND1, FGFR1, SLC17A5, ADAMTS6, FAM171A1, AXL, TFPT, TNS2, IL10RB,
LASP1NB, ZSCAN25, TBL2, ELOVL1, TGM1, DYNC1H1, ECM1, CHST14, PHLDB3

Low expression (855):
NISCH CRHR1 BAP1 STX18-AS1 ARF2P ACY1 TXNDC16 ENTPD3-AS1 LINC02210 GALT TMEM182 DCLRE1A UPB1 ABHD14A-ACY1 PLA2G12A CAAP1 MTFP1 NAGA CYP2R1 HELB SFR1 PARD6B ENOPH1 DDX11-AS1 SLC68A1
FUT2 LCMT1 RNFT2 LOC100506127 TAPT1 IFT80 CDIN1 EIF1B-AS1 GCSH LRBA THSD1P1 ACP6 PRO0611 TEX9 ERG28 PGM2 PRCP INPP5F GABARAPL2 MREG RHPN1-AS1 CFAP43 PLAA ATP5IF1 GPM6B
OPA1 AK9 DSCC1 RCHY1 FCSK FIG4 TDRKH CAMKMT DEPDC5 TMEM33 RYBP SCOC-AS1 PDK3 PLEKHA8 LNX2 THAP11 PIN4P1 GDE1 LOC391322 C10orf95-AS1 TRMT10B DPH6 LOC100507002 GCA SMDT1
TMEM139 SMC3 CHAD SLX4IP SETDB2 C4orf33 FHAD1 GMDS-DT MTHFD2L WRAP73 LAP3 STN1 TIFA C17orf100 MMD LOC642441 MPHOSPH6 CYB5R4 C10orf95 MLKL COG4 NKAPP1 ZNF589 PRDM2 PASK
FBXO16 TMEM97 ATP5MC1 MKS1 NPL FRRS1 PLS1 SMARCA5 KBTBD8 LINC00987 CASC2 CELA2B ZFP1 CKLF ASB13 PRDX3 MINDY1 CKLF-CMTM1 FYCO1 MATCAP1 LOC100294145 DKFZP586I1420 YTHDF2 LOC100505932 TRAPPC9
MFSD6 MRTFB TCN2 FAM13A PGBD4 NAB1 SLC25A26 SRSF8 RPS6KA5 UBL7-DT HLA-F CCDC159 ARRB2 SCRN1 GCH1 NR6A1 TLE6 UBIAD1 LOC399815 SNRPD3 LOC730257 GM2A CREB3L4 NPRL2 CLCN3
CEP162 DCAF12 CASP9 DNAL4 CTCF SLC44A1 COA1 CYB5R5 N4BP2 PDS5A PGCKA1 ZNF821 HPS4 HDHD5 FAM13A-AS1 SLC2A11 ANXA9 LOC100652894 FIP1L1 OFD1 AGL CENPC RBBP8 CNOT1 UBE3D
VWA8 SMC1B L2HGDH CCNI NT5DC1 FAM135A PECR LINC01816 ATP7A DUSP19 RADX WWOX HSPBAP1 STK38L FANCI NEMP2 PDIK1L SIRAL2 CNBD2 PTPN4 ZNF770 TMEM170A CABIN1 PKIB LCA5
PPT1 ZBED3-AS1 BRD7 PEX1 SNORA50A CHEK2 TXK GGCT PHACTR4 NTAQ1 ZNRF2 EIF3A HADH CFAP20 PRIM1 GMDS PARD6A ELOA-AS1 NICN1 C16orf86 SLC41A3 SLC35D4 PDP2 SMIM45 PROSER1
GATM MORN3 LARS2 BCKDHB KCTD6 RASIP1 ESR2 TIGD4 BRME1 PLEKHH1 TTC21A SCRN2 ICMT-DT LINC01431 SLC37A4 NDUFA6-DT USPL1 ACSF2 SINHCAF CC2D1A GPD1L RFWD3 ENKD1 RUMY4 ENTPD3
LRRC46 SLC18B1 IST1 E2F2 AQR AGFG2 SLC18A2 GRAMD1C FKBP5 COQ7 IFI27L1 MARCHF9 NOAZFP FAM76A NUDT21 SFXN4 FRK MCMBP NSMCE4A SKAP2 PSTK SLBP HLA-F-AS1 TRMT11 SPATA24
APPL1 LINC03040 HTT FBXL15 CLUHP3 CCDC134 XPNPEP1 RPS6KA1 CITED1 METTL9 USB1 HSBP1 INTS12 ANKS1A MAST1 MBNL3 MAML3 DHRS13 CASP7 NUP50 RALGAPA2 STX17-AS1 LOC643770 DECR1 LOC100506411
DNAJC12 SH3BGRL2 AIP MIR9-3HG MRFAP1L1 APOC1 ZNF19 PLPP6 MCM5 RCBTB1 NCKIPSD DHX15 PPM1N KLRG1 MAMSTR ISOC1 CBFB CCDC69 IMPA2 ZNF620 PEX11A SMPD5 SLK C1orf74 SEMA3G
PRMT9 IQUB PPP4R1L WDR48 FAN1 SLC35F2 LBR SETD6 TMEM184C TIGD2 AP1B1 STEAP2 PLCD1 MKRN2OS CA11 CDK18 RAB37 ZSCAN12 SLC15A2 MBOAT1 DHODH AK7 SCPEP1 POLR1D PRR14L
TMEM232 ARHGEF39 UBE2K LZIC RSPH9 RBL2 DNAJC3-DT IFT56 FANCA H2AZ1 HINT3 ZNF439 ZNF286B GINS3 MAD2L1 PDPR PAK1 ZNF34 CCS POMGNT2 NEK4 GDPGP1 SIGMAR1 DDI2 DNAAF3
RFX5 NAE1 SNORA71A C14orf93 ZNF391 ZGRF1 RAG2 TCF19 TMTC4 CTNNBIP1 RNASEH2B GINS2 IFIH1 RTN4IP1 THAP9-AS1 EBLN2 ETV2 CC2D2B SCAP TBC1D30 BTBD8 NRXN2 COX17 LOC344967 NHLRC2
FANCL KBTBD6 TCAIM FRG1BP GDPD1 FOXO3B OTUD3 FABP6 IGSF8 NDUFAB1 GTPBP1 NPIPB3 TAF1A-AS1 MECR BLM NUFIP1 MTOR EIF3D PAK6 LOC100507577 ARID3B VIPR1 SFI1 FLJ13224 SRRM1
HLA-DMB DENND6A NUDT7 CMTR2 AGFG1 KPNA5 GTF3A ZBTB49 NFXL1 GUSB RANBP17 LRTOMT TMEM106C RBM12 DCK LOC100134091 FES ZKSCAN2 HNRNPA2B1 ELOA KLHL2 NOD1 FUCA1 AKAP6 GHDC
GDF9 ELF2 PEX26 ACVR2B HAUS3 LCP1 PAICS FMO5 COX4I1 SHMT1 PTPN7 TUBGCP3 LOC642846 XRCC6 MANSC1 ATXN1L EXOSC9 SNORD59B USP10 ZNF10 CNBP METTL14 BFSP2 HMGN3 IQCH
ERMP1 NPIPB5 TMEM192 ALAD SEC24B-AS1 ZNF852 TMEM102 LOC100507258 MLLT6 MAP3K13 SLC25A17 OSBPL2 SEPTIN8 HMGN3-AS1 CCDC126 TEC TMC8 HIBCH NOLC1 AMZ2P1 YTHDC1 USP37 MMS22L MYOM1 EPB41
LOC554206 PARK7 HOXA3 EWSR1 GRAMD1B FRMD4B MAP4K2 ANAPC10 TSLIG3B ZBTB48 RNF157-AS1 STAMBP PPAT ELMOD2 AP1AR MIR1244-2 GSTCD CHRNA3 FGD3 GGA1 SRP14-DT FZD3 ACADSB CSNK2A2 KCNIP2-AS1
PLSCR1 ZNF670 RERE ACO2 BRCA2 MGST2 CHRNA5 LAMTOR3 VAC14 MRPS31 RHEBL1 CACUL1 MIOS TMEM144 GGA2 PFKFB2 TOP1P1 ASB14 RFXAP MRPL44 POLR2K TRAF3IP3 TMCC3 HYKK ANKEF1
PPFIA3 LOC148709 PSME3IP1 ABCC11 LOC100506276 CHN2 SLC25A39 KLHL8 UBE2D3 PRKD3 TOP1 U2SURP VDAC3 ALG1L1P LOC728730 BBX DGAT2 ATP8A1 TIAL1 EIF1B FBXO7 NHSL1-AS1 TSPAN14 PER2 SNORD101
KIF13B RFC3 CEP104 NUP54 RRP7A TMEM169 ALAS1 CEP44 MCM3 GCNT2 ASCC2 RNF170 DFFB NHERF1 DLEC1 SCAPER ESPN PGAP2 CHAMP1 SLC25A27 LIPE MNS1 HIRA HAUS4 NSL1
MCF2L2 UQCRC1 ACD ZBTB10 SLC38A9 RAG1 HLA-A SYNE2 CRKL AP1G1 NCAPH2 PHOSPHO2-KLHL23 THOC7 JAK3 STK4-DT TMEM107 FA2H MRFAP1 UTP4 HOXA5 ZNF445 UBXN11 SMNDC1 METAP1 PRUNE1
SMPD2 ACSL3 LOC283887 ATP6V1G2-DDX39B SEPTIN4 C2orf15 SORBS1 TSGA10 ATAD2 MAPKAPK3 PI4KA RBM20 DEPDC4 CEACAM1 INTU TBC1D14 VPS13D MACROD1 E2F1 RAB3IP TSPAN13 FAM184A GNB1 EMID1 FKBP14
ARHGAP11A TNFSF10 FAHD2CP CCNA2 DDX39B DLEU2L LANCL1 LOC100130691 PLK4 C20orf96 JPH4 RSL1D1 QRSL1 ZBTB40 TM9SF2 TMCC1-DT MDH1B LEKR1 IRAK4 GGH SERGEF SNORA27 FGD4 NDE1 C6orf163
TLDC2 PDCL3P4 VMA22 ANKRD31 EXOSC10 WDTC1 RFX3 MTMR10 POU2F1 CREG1 BDH2 AUH TMEM14A PPIL6 RAB11FIP2 PTGS1 PRMT7 CCDC13 PIGM TBC1D31 RCC2 NDUFS1 XPO4 AUNIP FCHO1
MIR4667 MERTK SC5D GALM CHCHD7 MT-ND6 SAMD10 ZNF77 KATNB1 MRE11 TCF20 KLHL23 KARS1 TMEM38A PITPNC1 PARP1 COMMD2 EIF3L RBBP6 RNF168 OSER1-DT PRELID2 ORC6 STX12 ACBD5
AMDHD1 TBX6 CDC25A TMC5 AKAP19 TLE3 EPB41L5 PTER CAMTA1 CCNC RHOV CDC45 SYNCRIP FASTKD2 AFG3L1P RANBP1 SLC7A6OS MKI67 WASH2P CLTRN MUC4 FDX1 DNAH12 MTHFSD NUP58
CEP83-DT ZNF571 SNORA44 SNORD19 POLR2C RFC1 RANBP10 RSPH1 GAB3 NCAPG PHKA2 ELAPOR2 IFTAP SNRK TRA2B OLMALINC N4BP1 RFESD EMC8 CNFN ARMH3 C22orf39 BCR TRNAU1AP MT-ND5
DYDC2 SCARNA22 ACYP1 DNAJA2 LOC100130987 RBM26 AIMP1 ARIH2 DANCR OAS1 TBC1D1 BDH1 ZBTB5 RFC5 ADAT2 ARHGAP11B MDN1 HMGB1 LZTFL1 RAPGEF5 EGLN3 DENND4C ITGB3BP G3BP2 DNASE2
PRKCH MND1 TESK2 CDK5RAP3 ADAM22 CTSV CDK1 STARD10 EFCAB7 MTX2 RPL22 ZNF69 CASP8AP2 PPIL1 LOC100287896 BCCIP ZNF664 PARP16 ZCCHC14 LRP4-AS1 LOC100289361 STAC2 CHD1L PELI1 TBCCD1
HDDC2 ADAT1 GNL1 HPF1 FANCD2 RNF157 NOP14 ZNF619 USP2-AS1 SIAH1 WEE2-AS1 KBTBD7 LMTK3 PREP ACTR5 LAPTM5 LOC100506804 ADGRG4 HPD RPL11 PSMD7 DTNB ACSM3 PAPSS1 FLOT2
EDRF1 RNF38 LOC100134822 CLSTN1 BUB1B

Gene list: NCI-H2722
cell line derived from lung (Klijn et al., Nat. Biotechnol., 2015)
